GO term: mRNA dihydrouridine synthase activity
Species: Aspergillus nidulans FGSC A4
Database: Gene Ontology annotations
Description: Catalysis of the reaction: mRNA-uracil + NAD(P)+ = mRNA-dihydrouridine + NAD(P)H+ + H+.
Identifier: GO:0106414
Parent terms: is a RNA dihydrouridine synthase activity
Aspect: molecular function
Evidence codes: IEA electronic annotation; ISS sequence or structural similarity

Genes annotated directly (1):
- dus3 (tRNA dihydrouridine synthase DUS3): enables, IEA; ISS
